Organism: Saccharomyces cerevisiae S288C
Source: Saccharomyces Genome Database phenotype annotations

Genes whose perturbation gives this phenotype (1):
- CHA1 (L-serine/L-threonine ammonia-lyase CHA1): null, classical genetics PMID:22277656

Phenotype: resistance to chemicals: decreased (serine)
Parent terms: is a resistance to chemicals: decreased
